GO term: negative regulation of division septum assembly
Species: Candida dubliniensis CD36
Database: Gene Ontology annotations
Description: Any process that decreases the frequency, rate or extent of division septum formation. division septum formation is he assembly and arrangement of a septum that spans the plasma membrane interface between progeny cells following cytokinesis.
Identifier: GO:0010974
Synonyms: negative regulation of division septum formation
Parent terms: is a regulation of division septum assembly; is a negative regulation of cell septum assembly
Regulates: negatively regulates division septum assembly
Child terms with annotated genes: negative regulation of mitotic division septum assembly (1)
Aspect: biological process
Evidence codes: IEA electronic annotation

Genes annotated directly (1):
- BUB2 (Bub2p): acts upstream of or within, IEA

Further genes annotated to more specific terms (1):
- CDC28 (cyclin-dependent serine/threonine-protein kinase)
